ammonium acetate chemotaxis defective WBPhenotype:0001484
Caenorhabditis elegans, WormEnrichr library Phenotypes WormBase 2018

Set type: genes associated with a phenotype

Genes (11):
- ceh-36 (Homeobox protein ceh-36)
- che-2 (WD_REPEATS_REGION domain-containing protein)
- che-3 (Cytoplasmic dynein 2 heavy chain 1)
- daf-11 (Receptor-type guanylate cyclase daf-11;guanylate cyclase)
- frh-1 (Frataxin, mitochondrial)
- gcy-22 (Receptor-type guanylate cyclase gcy-22)
- odr-1 (guanylate cyclase)
- odr-3 (Guanine nucleotide-binding protein alpha-17 subunit)
- osm-3 (Osmotic avoidance abnormal protein 3)
- tax-2 (Cyclic nucleotide-binding domain-containing protein)
- tax-4 (Cyclic nucleotide-gated channel)
